Perilymphatic fistula
Homo sapiens, Enrichr library Rare Diseases AutoRIF Gene Lists

Set type: genes associated with a disease
Resource: https://amp.pharm.mssm.edu/geneshot/

Genes (13):
ABR BAD SCD NMS F2 POLE COCH SRL COIL CAPS PIP REN GDA
